Relations of Homo sapiens B3GAT3 in curated interaction databases, through Pathway Commons

B3GAT3 interacts with ABCB8 (BioGRID) [PMID 33961781]; ADGRE5 (BioGRID) [PMID 33961781]; ADORA2B (BioGRID) [PMID 33961781]; APEX1 (BioGRID) [PMID 28986522]; ARMC6 (BioGRID) [PMID 33961781]; ATP13A3 (BioGRID) [PMID 33961781]; ATP5F1C (BioGRID) [PMID 33961781]; CCNF (BioGRID) [PMID 36114006]; CCR2 (IntAct/BioGRID) [PMID 28298427]; CCR4 (IntAct/BioGRID) [PMID 28298427]; CD70 (BioGRID) [PMID 33961781]; CHST12 (BioGRID) [PMID 33961781]; CIAO1 (BioGRID) [PMID 33961781]; CKAP4 (IntAct/BioGRID) [PMID 26186194, 28514442, 33961781]; CLEC2D (BioGRID) [PMID 33961781]; CMTM5 (BioGRID) [PMID 25416956]; COLEC12 (IntAct/BioGRID) [PMID 26186194, 28514442, 33961781]; CSGALNACT2 (IntAct/BioGRID) [PMID 28514442, 33961781]; DNAAF5 (IntAct/BioGRID) [PMID 26186194, 28514442, 33961781]; DYM (BioGRID) [PMID 33961781]; E2F1 (BIND) [PMID 12808131]; ESR1 (IntAct/BioGRID) [PMID 31527615]; ESR2 (BioGRID) [PMID 29509190]; EXTL3 (BioGRID) [PMID 33961781]; FAM174A (BioGRID) [PMID 33961781].
B3GAT3 interacts with GAA (IntAct/BioGRID) [PMID 28514442, 33961781]; GFRA3 (BioGRID) [PMID 33961781]; GOLIM4 (IntAct/BioGRID) [PMID 26186194, 28514442, 33961781]; GPR108 (BioGRID) [PMID 33961781]; GPR182 (BioGRID) [PMID 33961781]; GPR35 (IntAct/BioGRID) [PMID 28298427]; GPX8 (BioGRID) [PMID 33961781]; HAUS7 (IntAct/BioGRID) [PMID 26186194, 28514442, 33961781]; HEATR3 (IntAct/BioGRID) [PMID 26186194, 28514442, 33961781]; HMGCR (BioGRID) [PMID 26186194]; HMOX1 (BioGRID) [PMID 33961781]; HNRNPD (BioGRID) [PMID 15231747]; HYAL2 (BioGRID) [PMID 33961781]; JPH1 (BioGRID) [PMID 26186194]; KCNC4 (IntAct/BioGRID) [PMID 28514442, 33961781]; KCNK16 (BioGRID) [PMID 33961781]; KIAA2013 (BioGRID) [PMID 33961781]; KLRG2 (BioGRID) [PMID 33961781]; LDLRAD1 (BioGRID) [PMID 33961781]; LEMD3 (BioGRID) [PMID 26186194]; LMBR1L (BioGRID) [PMID 31073040]; LMNA (BioGRID) [PMID 24623722]; MGAT1 (BioGRID) [PMID 33961781]; NCAPG (BioGRID) [PMID 33961781]; NDST3 (BioGRID) [PMID 33961781].
B3GAT3 interacts with NLGN1 (IntAct/BioGRID) [PMID 28514442]; NLGN2 (IntAct/BioGRID) [PMID 26186194, 28514442, 33961781]; NMU (BioGRID) [PMID 33961781]; NOP9 (BioGRID) [PMID 26186194, 33961781]; NPC1 (BioGRID) [PMID 33144569]; NRG1 (BioGRID) [PMID 33961781]; P2RY8 (BioGRID) [PMID 33961781]; PBXIP1 (IntAct/BioGRID) [PMID 26186194, 28514442, 33961781]; PDE2A (BioGRID) [PMID 33087821]; PIGG (BioGRID) [PMID 33961781]; PIGK (BioGRID) [PMID 33961781]; PLD3 (BioGRID) [PMID 35007762]; PLD4 (BioGRID) [PMID 35007762]; POMK (IntAct/BioGRID) [PMID 32707033]; PRKN (BioGRID) [PMID 35256949]; PTPRO (BioGRID) [PMID 27432908]; RAMP3 (BioGRID) [PMID 33961781]; RELCH (IntAct/BioGRID) [PMID 26186194, 28514442, 33961781]; RNF185 (BioGRID) [PMID 33961781]; S1PR4 (BioGRID) [PMID 33961781]; SAAL1 (BioGRID) [PMID 33961781]; SEC22B (IntAct/BioGRID) [PMID 21988832]; SEC62 (BioGRID) [PMID 26186194, 33961781]; SETX (BioGRID) [PMID 33961781]; SFTPC (BioGRID) [PMID 33961781].
B3GAT3 interacts with SGCA (BioGRID) [PMID 33961781]; SLC22A9 (IntAct/BioGRID) [PMID 28514442, 33961781]; SLC30A7 (BioGRID) [PMID 33961781]; SLC31A1 (BioGRID) [PMID 33961781]; SLC39A4 (BioGRID) [PMID 33961781]; ST8SIA3 (BioGRID) [PMID 33961781]; STX6 (IntAct/BioGRID) [PMID 26186194, 28514442, 33961781]; SYNGR1 (BioGRID) [PMID 33961781]; SYP (BioGRID) [PMID 33961781]; TACR1 (BioGRID) [PMID 33961781]; TGOLN2 (BioGRID) [PMID 35696571]; TMEM106A (BioGRID) [PMID 33961781]; TMEM106B (BioGRID) [PMID 33961781]; TMEM160 (BioGRID) [PMID 33961781]; TMEM171 (BioGRID) [PMID 33961781]; TMEM259 (BioGRID) [PMID 33961781]; TMEM59 (BioGRID) [PMID 33961781]; TMEM79 (BioGRID) [PMID 33961781]; TMEM95 (BioGRID) [PMID 33961781]; TRIM67 (BioGRID) [PMID 36215168]; TSPAN15 (BioGRID) [PMID 33961781]; UBQLN2 (BioGRID) [PMID 30442662]; WDR13 (IntAct/BioGRID) [PMID 26186194, 28514442, 33961781]; XPO4 (BioGRID) [PMID 33961781]; XYLT2 (BioGRID) [PMID 33961781].
B3GAT3 interacts with ZDHHC12 (BioGRID) [PMID 33961781]; ZDHHC13 (BioGRID) [PMID 33961781].